Organism: Homo sapiens
Source: DGIdb

Targets (17):
- P2RX1 (purinergic receptor P2X 1): agonist; GuideToPharmacology
- ABL1 (ABL proto-oncogene 1, non-receptor tyrosine kinase): DTC, TTD
- HSPA8 (heat shock protein family A (Hsp70) member 8): DTC
- P2RX7 (purinergic receptor P2X 7): agonist; GuideToPharmacology
- RYR3 (ryanodine receptor 3): activator; GuideToPharmacology
- ITPR1 (inositol 1,4,5-trisphosphate receptor type 1): activator; GuideToPharmacology
- P2RX3 (purinergic receptor P2X 3): agonist; GuideToPharmacology
- P2RY1 (purinergic receptor P2Y1): agonist, inhibitor; GuideToPharmacology
- P2RY4 (pyrimidinergic receptor P2Y4): agonist, inhibitor; GuideToPharmacology
- RYR1 (ryanodine receptor 1): activator; GuideToPharmacology
- P2RY2 (purinergic receptor P2Y2): agonist; GuideToPharmacology
- TRPM4 (transient receptor potential cation channel subfamily M member 4): blocker, inhibitor; GuideToPharmacology
- GPR17 (G protein-coupled receptor 17): agonist; GuideToPharmacology
- RYR2 (ryanodine receptor 2): activator; GuideToPharmacology
- P2RX4 (purinergic receptor P2X 4): agonist; GuideToPharmacology
- P2RY13 (purinergic receptor P2Y13): agonist; GuideToPharmacology
- P2RY11 (purinergic receptor P2Y11): agonist; GuideToPharmacology

Compound: ADENOSINE TRIPHOSPHATE
